# TMED7

Organism: Homo sapiens
Source: miEAA, miRTarBase mature

microRNAs (55):
- hsa-let-7a-5p
- hsa-miR-1183
- hsa-miR-1185-5p
- hsa-miR-1206
- hsa-miR-122b-5p
- hsa-miR-1305
- hsa-miR-130a-5p
- hsa-miR-139-5p
- hsa-miR-142-3p
- hsa-miR-148a-3p
- hsa-miR-16-5p
- hsa-miR-181b-5p
- hsa-miR-183-5p
- hsa-miR-221-3p
- hsa-miR-222-3p
- hsa-miR-23a-3p
- hsa-miR-23b-3p
- hsa-miR-23c
- hsa-miR-24-3p
- hsa-miR-29b-2-5p
- hsa-miR-30a-5p
- hsa-miR-3163
- hsa-miR-3185
- hsa-miR-3605-5p
- hsa-miR-3662
- hsa-miR-3672
- hsa-miR-3679-5p
- hsa-miR-3935
- hsa-miR-451a
- hsa-miR-4635
- hsa-miR-4680-5p
- hsa-miR-4709-3p
- hsa-miR-4711-5p
- hsa-miR-4803
- hsa-miR-498-5p
- hsa-miR-5002-5p
- hsa-miR-5009-3p
- hsa-miR-5010-3p
- hsa-miR-511-3p
- hsa-miR-548v
- hsa-miR-561-3p
- hsa-miR-5692a
- hsa-miR-582-5p
- hsa-miR-592
- hsa-miR-597-5p
- hsa-miR-627-3p
- hsa-miR-648
- hsa-miR-6516-3p
- hsa-miR-659-3p
- hsa-miR-6818-5p
- hsa-miR-6853-3p
- hsa-miR-6864-3p
- hsa-miR-7112-3p
- hsa-miR-8063
- hsa-miR-873-3p
